Organism: Mus musculus
Source: Enrichr library MGI Mammalian Phenotype Level 4 2024
Set type: genes associated with a phenotype
Resource: http://www.informatics.jax.org/

Genes (9):
Hmox1, Galt, Aqp4, Slc1a2, Mlc1, Srgap3, Hepacam, Crim1, Wbp11

Gene set: Cerebral Edema MP:0011854
